Organism: Homo sapiens
Source: Enrichr library Virus-Host PPI P-HIPSTer 2020
Set type: human proteins that interact, or are predicted to interact, with a virus or viral protein
Resource: http://phipster.org/

Genes (162):
PGF, ALPK3, VSIG2, CEACAM4, UBD, MPZ, FN1, CD200R1L, IGLON5, ICOSLG, CD200R1, MILR1, UBC, UNC5C, CD4, CD28, VSTM1, FASLG, VSIG4, CRTAM, TRB, ESR1, VCAM1, TRA, VSTM2B,
HLA-C, DTX3, CD300A, PFAS, SIRPD, UNC5A, ENAH, SIRPB1, FMNL1, PTPRD, VEGFB, SRPK2, HLA-B, MYBPHL, CD8A, PDE4D, SFN, KIT, CD300C, TP53, TREML4, SCN2B, VEGFD, ESAM, KALRN,
CD80, MSN, EPHA7, VSIG8, CADM2, SLAMF9, KIR3DL2, TREML2, CEACAM19, KAZALD1, CD300LD, CEACAM21, KDR, YWHAZ, YWHAH, VSIG1, TIMD4, HHLA2, MPZL3, IL6ST, YWHAG, ARRB2, SIRPB2, VSTM4, BTNL10P,
Q6P2N6, TTN, PSG2, LRRC24, SIGLEC6, LILRB1, SIGLEC15, ADGRA3, SLAMF7, PDGFRL, FGFR1, YWHAQ, VEGFA, ITGA4, PDGFRB, IGF1R, RIMBP3B, ADRB2, LILRB2, CD226, VSTM2L, CTNNB1, SNED1, FCMR, IGSF8,
IL20RA, PSMD4, TMIGD1, IL1RAPL1, EZR, CD79B, TRBV12-3, YWHAE, HLA-A, FLT4, CEACAM16, HEPACAM, F11R, CDK2, ARHGEF11, LILRB5, IGSF11, NRG2, NCR2, SCN4B, GPA33, TRIM28, SQSTM1, CNTN5, IGSF1,
IL18BP, NECTIN3, CD79A, YWHAB, EGFR, TREM2, STAT3, FLT1, RAD23B, IGFBPL1, NECTIN1, PDGFRA, VSTM5, TRGV3, DIAPH1, JAM2, HAPLN2, GRB2, ILDR1, ICOS, SIGLEC1, CBX5, BAG3, CD300E, PSG11,
PXDN, IZUMO1, TMEM81, FGFRL1, EVL, STAT1, CLMP, NID1, WASF1, SRC, SMAD3, CD19

Set: Human betaherpesvirus 5 envelope glycoprotein UL4 (gene: UL4)
